# pore complex assembly

Organism: Bos taurus
Source: Gene Ontology annotations
Aspect: biological process
Evidence codes: IBA biological aspect of ancestor; IEA electronic annotation

The aggregation, arrangement and bonding together of a set of components to form a pore complex. A pore complex is a small opening in a membrane that allows the passage of liquids and/or gases.

Genes annotated directly (2):
- PDZD11 (PDZ domain containing 11): involved in, IBA; IEA
- PLEKHA7 (pleckstrin homology domain containing A7): involved in, IBA; IEA

Genes annotated directly: involved in, IEA (4):
ADAM10, GSDMD, P2RX7, TSPAN33

Further genes annotated to more specific terms (8):
NUP153, NUP107, NDC1, NUP98, FXR1, NUP205, RTN4, NUP93

Identifier: GO:0046931
Synonyms: pore biosynthesis; pore formation
Parent terms: is a protein-containing complex assembly
Child terms with annotated genes: nuclear pore complex assembly (8)
